# HOXA4 (homeobox A4)

Organism: Homo sapiens
Source: ChEA3 tissue library, urinary
Content: genes co-expressed with the factor in samples of this tissue

Co-expressed genes (300):
HOXC6, HOXC5, CDK3, HOXA3, TRPM5, HOXA5, SIX5, CH17-5A7.1, NPIPP1, CDH24, ARHGAP33, HOXC9, SHISA8, HOXC8, HOXD9, HOXC4, SCX, HOXB5, MMP23B, H2BW2, COL9A2, RP11-1212A22.4, B4GALNT4, HOXC10, PCBP4,
MIB2, RP13-608F4.5, REC8, SHD, UBALD1, UNCX, C20orf96, ECEL1, GNB3, PLPPR3, CCDC154, CCDC74B, HOXA2, PRRT2, AKAP8L, AL513523.1, AL513523.2, AGER, FGF17, COL13A1, BGLAP, PAX2, IZUMO4, PTOV1, ATXN7L2,
MAPK8IP1, HOXD10, RRP7BP, TRABD2B, ANO8, CNTFR, SCNN1D, MEF2B, OR7E126P, ZSCAN1, CCDC74A, ATAT1, RCN1P2, PABPN1, NLGN2, EYA1, ADM5, SIX2, DENND6B, MAGED4B, KCNE5, PTMS, HOXB6, ZBTB46, PIANP,
HEXD, BRSK1, DMPK, RP11-213G2.5, CES5AP1, CTD-2521M24.13, RP11-96L14.8, FBN3, PLA2G4B, SMARCD3, ZNF385C, STAC3, HOXA9, ST8SIA2, ELAVL4, RPS18P9, CLASRP, CEP131, COL2A1, FAM156B, RHPN1, AC138969.4, SRRT, HOXD4, KCNN1,
THAP3, SOBP, OR51A7, ROR2, DMRT3, MXD3, SSBP4, NR2F1, PCED1A, SHC2, UBE2I, GABBR1, RP11-57G22.1, MEOX1, NPAS4, OR7E28P, C2CD4C, AC009336.19, SSBP3, TEN1-CDK3, RNF166, SRF, DLG4, FO538757.1, MATCAP1,
GPR173, DISP3, COL11A2, RP13-395E19.4, RP11-261B23.1, EGFLAM, MPP3, EEF1DP4, KCTD13, RP11-231C14.4, TMEM178A, CTC-281F24.5, ATN1, CTD-2369P2.12, SLIT1, CITED1, DPYSL4, GAPDHP66, TTC28, CRTC1, SLC22A17, BAHCC1, FTH1P6, NPIPB15, SAMD11,
EVL, NPIPA7, DXO, MSH5-SAPCD1, EEF1D, MRPS21P7, UNK, C1QTNF4, CENPT, PRSS50, CACNB1, ATG4B, CCT8L1P, HOXB4, RP11-524C21.1, LPAR2, FITM1, TSPOAP1, EGFL8, NSUN5P2, OR51A3P, RP11-261B23.2, GRAMD1A, SMO, RP11-697E2.9,
PRR36, CROCC, NPIPA5, LYPD1, LUC7L3, NNAT, SULT1A3, PLEKHG4B, TNFRSF25, EBF4, MSI1, BRICD5, ST6GALNAC4P1, RP11-129O7.2, PICK1, SPSB3, CDK10, CDK11B, POMT1, AGAP4, RP11-579O24.1, CTC-563A5.4, HNRNPA1L2, OR52R1, CHTF18,
HOXD11, MEIS3, RELT, KCNH2, AGAP6, GTF2IRD1, LL0XNC01-240C2.1, EFS, COL9A1, RTL5, RPS26P11, MAP2K7, CDH15, KMT5C, ULK1, RP11-274B21.3, ZNF205, ELOBP4, ARMC5, RPS27P25, YJEFN3, ADGRL1, MAMSTR, INTS15, SPPL2B,
NOVA1, PCDHGC3, DNM1, H1-10, WASHC1, LRCH4, NPIPB11, SOCS5P2, RBM4B, MDK, RP5-867C24.1, THOC6, OR6V1, FOXC2, METTL17, BMPER, WASH7P, COG7, USP42, CCT6A3P, HOXD3, RP13-395E19.2, GPS2, ARL6IP4, GDNF,
NUP58P1, NTN5, LAG3, LCAT, CHST1, TSC2, NPIPA1, RP1-34B20.19, WHR1, GDI1, CHRNA7, DCAF15, CNIH2, RCE1, SEPTIN6, SAPCD1, TTC24, PRPF31, RP11-407N8.4, IP6K2, AC139712.2, GPR162, VPS9D1, C1QTNF12, CDH20,
ADAMTS13, YJU2B, DDX56, AP000347.4, CDK11A, SPNS1, CFAP20, PKMP3, EHMT2, RHOT2, RP11-631M6.2, DCUN1D2, CHRNA1, ZMAT4, PI4KAP2, BRAT1, UPF3B, PLEKHG2, GBA1LP, TBKBP1, SNRNP70, MTA1, MYL6B, TCAP, JUND
